Peptic Ulcer
Homo sapiens, Enrichr library GeDiPNet 2023

Set type: genes associated with a disease
Resource: http://gedipnet.bicnirrh.res.in/

Genes (19):
BAZ1B CDC73 CDKN1A CDKN1B CDKN2B CDKN2C CLIP2 EDN1 ELN GAST GTF2I GTF2IRD1 HPGD IL1B LIMK1 MEN1 RFC2 SLCO2A1 TBL2
